Gene list: fas1
Species: Homo sapiens
Database: Harmonizome dataset GeneRIF Biological Term Annotations
Set type: biological term
Association: gene-biological term associations from literature-supported statements describing functions of genes
Measurement: association by literature curation

Genes (7):
FAS HTRA1 ITGAV ITGB5 KDR POSTN TGFBI
